# Toll-like Receptors in Sterile Inflammation

Organism: Homo sapiens
Source: Enrichr library Elsevier Pathway Collection
Set type: genes taking part in a curated pathway
Resource: http://www.transgene.ru/disease-pathways/

Genes (60):
IL1A, A2M, IKBKE, TAB1, IRF5, HMGB1, CD14, IFNA1, IL1B, MAP3K7, IL12B, TBK1, TLR2, SIGLEC10, MAVS, HSPA1A, HSP90B1, IKBKG, TNF, TIRAP, IKBKB, IRF3, IL12A, MAPK8, IFNB1,
TLR4, CD24, NFKBIA, BGN, TLR3, MAPK1, MAP2K4, SP3, TRAF3, TICAM2, LRP1, VCAN, IRAK1, TAB3, IFIH1, IRAK4, MYD88, RIGI, TNFSF10, TRAF6, AGER, CHUK, TICAM1, TLR9, AKT1,
HSPD1, PDPK1, IL6, RAC1, CXCL8, PTPN6, MAP2K3, TAB2, IRF7, CCL5
